GHRHR (Homo sapiens): relations recorded in curated interaction databases

GHRHR interacts with GHRH (BioGRID/HPRD) [PMID 1333056, 10537133]; GHRL (HPRD) [PMID 10461027]; MLNR (HPRD) [PMID 12606621]; SOCS1 (BioGRID) [PMID 29991678].